Organism: Homo sapiens
Source: Harmonizome dataset COMPARTMENTS Curated Protein Localization Evidence Scores
Set type: cellular component
Association: protein-cellular component associations by integrating evidence from manual literature curation
Measurement: association by literature curation

Genes (4):
- AP1S1 (adaptor related protein complex 1 subunit sigma 1)
- AFTPH (aftiphilin)
- AP1G2 (adaptor related protein complex 1 subunit gamma 2)
- SYNRG (synergin gamma)

Gene set: ap-1 adaptor complex
A heterotetrameric AP-type membrane coat adaptor complex that consists of beta1, gamma, mu1 and sigma1 subunits and links clathrin to the membrane surface of a vesicle; vesicles with AP-1-containing coats are normally found primarily in the trans-Golgi network. In at least humans, the AP-1 complex can be heterogeneric due to the existence of multiple subunit isoforms encoded by different genes (gamma1 and gamma2, mu1A and mu1B, and sigma1A, sigma1B and sigma1C). (Gene Ontology, GO_0030121)
